FEZ1
Homo sapiens, Enrichr library BioPlex 2017

Set type: proteins that physically interact with the named protein or belong to its complex
Resource: http://bioplex.hms.harvard.edu/

Genes (24):
KLHDC2, CKAP4, AURKA, SELENON, DGKD, TUBA3C, SCCPDH, CREB1, ANK3, ASPM, MRS2, PLK1, SPECC1L, NELFA, LANCL2, ATP12A, ZNF638, CEP192, MED25, ZYG11A, MYO5A, HTT, IFT140, SCOC
